# increased interleukin-4 secretion

Organism: Rattus norvegicus
Source: Rat Genome Database, Mammalian Phenotype annotations

increase in the production or release of a soluble factor produced by activated T-cells that induces the expression of MHC class II genes and FC receptors on B-cells and causes their proliferation and differentiation; it also acts on T-cells, mast cells and several other hematopoietic lineage cells

Genes whose perturbation gives this phenotype (1):
- Themis (thymocyte selection associated): PMID:22275874

Identifier: MP:0008699
Synonyms: increased B cell stimulatory factor-1 secretion; increased B-cell growth factor-1 secretion; increased B-cell growth factor-I secretion; increased B-cell proliferating factor secretion; increased B-cell stimulating factor-1 secretion; increased B-cell stimulatory factor 1 secretion
Parent terms: is a abnormal interleukin-4 secretion
